Gene set: FRS3
Species: Homo sapiens
Database: Harmonizome dataset Pathway Commons Protein-Protein Interactions
Description: fibroblast growth factor receptor substrate 3. This gene encodes a substrate for the fibroblast growth factor receptor. The encoded protein is found in the peripheral plasma membrane and links fibroblast growth factor receptor stimulation to activators of Ras. The encoded protein down-regulates extracellular regulated kinase 2 through direct binding. [provided by RefSeq, Jul 2013] (NCBI Entrez Gene Database, 10817)
Link: http://www.ncbi.nlm.nih.gov/gene/10817
Set type: interacting protein
Association: protein-protein associations from low-throughput or high-throughput protein-protein interaction data
Measurement: association by data aggregation

Genes (43):
BDNF, BMPR2, ELAVL1, FGF1, FGF10, FGF16, FGF17, FGF18, FGF19, FGF2, FGF20, FGF22, FGF23, FGF3, FGF4, FGF5, FGF6, FGF7, FGF8, FGF9, FGFR1, FGFR2, FGFR3, FGFR4, GRB2,
HRAS, KARS1, KL, KLB, KRAS, MAPK1, NGF, NRAS, NTF3, NTF4, NTRK1, NTRK2, NTRK3, PRKCI, PTPN11, RAP1A, RAP1B, RND1
